Gene set: dna-directed rna polymerase complex
Species: Homo sapiens
Database: Harmonizome dataset GO Cellular Component Annotations 2015
Description: A protein complex that possesses DNA-directed RNA polymerase activity. (Gene Ontology, GO_0000428)
Link: http://amigo.geneontology.org/amigo/term/GO:0000428
Set type: cellular component

Genes (44):
CCNC, CCNQ, CHD6, CRCP, ERCC5, MYO6, POLR1A, POLR1B, POLR1C, POLR1D, POLR1E, POLR1F, POLR1G, POLR1H, POLR2A, POLR2B, POLR2C, POLR2D, POLR2E, POLR2F, POLR2G, POLR2H, POLR2I, POLR2J, POLR2K,
POLR2L, POLR2M, POLR3A, POLR3B, POLR3C, POLR3D, POLR3F, POLR3G, POLR3GL, POLR3H, POLR3K, PPARGC1A, RECQL5, RPAP2, RPRD1A, RPRD1B, RPRD2, URI1, ZNF768
